Elg1 RFC-like complex
Dictyostelium discoideum, Gene Ontology annotations

A pentameric replication factor C (RLC) complex, which unloads the DNA polymerase processivity factor proliferating cell nuclear antigen (PCNA) from chromatin and has roles in telomere length regulation and other aspects of genome stability. In Saccharomyces the subunits are known as Elg1p, Rfc2p, Rfc3p, Rfc4p, and Rfc5p.

Identifier: GO:0031391
Synonyms: Elg1-RFC; Elg1-RLC; RFC (Elg1)
Parent terms: is a catalytic complex; part of chromosome
Aspect: cellular component
Evidence codes: IEA electronic annotation; ISS sequence or structural similarity

Genes annotated directly (4):
- rfc2 (replication factor C subunit): part of, ISS; IEA
- rfc3 (replication factor C subunit): part of, ISS
- rfc4 (replication factor C subunit): part of, ISS
- rfc5 (replication factor C subunit): part of, ISS
